acyl carrier activity
Sus scrofa, Gene Ontology annotations

Binding an acyl group and presenting it for processing or offloading to a cognate enzyme. Covalently binds the acyl group via a phosphopantetheine prosthetic group and mediates protein-protein interactions with the enzyme conferring specificity. The acyl carrier protein (ACP) presents substrates to enzymes involved in fatty acid biosynthesis or in polyketide secondary metabolite biosynthesis.

Identifier: GO:0000036
Synonyms: ACP phosphopantetheine attachment site binding involved in fatty acid biosynthetic process
Parent terms: is a ACP phosphopantetheine attachment site binding; is a phosphopantetheine-dependent carrier activity
Aspect: molecular function
Evidence codes: IBA biological aspect of ancestor

Genes annotated directly (1):
- NDUFAB1 (NADH:ubiquinone oxidoreductase subunit AB1): enables, IBA
